Phenotype: decreased lysine level
Species: Mus musculus
Database: Mouse Genome Informatics, Mammalian Phenotype annotations of single-gene genotypes
Description: reduction in the amount of lysine (2,6-diaminohexanoic acid), an essential alpha-amino acid used in protein biosynthesis
Identifier: MP:0030722
Synonyms: reduced lysine level
Parent terms: is a decreased amino acid level; is a abnormal lysine level
Child terms with annotated genes: decreased circulating lysine level (2)

Genes whose perturbation gives this phenotype (1):
- Aldh7a1 (aldehyde dehydrogenase family 7, member A1): Aldh7a1<tm1d(EUCOMM)Hmgu>/Aldh7a1<tm1d(EUCOMM)Hmgu> PMID:32969477

Further genes annotated to more specific terms (2):
Hnf1a, Slc38a4
